Organism: Mus musculus
Source: miEAA, GO Annotations indirect mature

microRNAs (151):
mmu-let-7b-5p, mmu-miR-10a-5p, mmu-miR-10b-5p, mmu-miR-1187, mmu-miR-1192, mmu-miR-1195, mmu-miR-1198-5p, mmu-miR-1199-5p, mmu-miR-124-3p, mmu-miR-125b-2-3p, mmu-miR-126a-5p, mmu-miR-129-5p, mmu-miR-1306-5p, mmu-miR-132-3p, mmu-miR-136-5p, mmu-miR-139-5p, mmu-miR-145a-5p, mmu-miR-149-5p, mmu-miR-150-5p, mmu-miR-15a-5p, mmu-miR-17-5p, mmu-miR-181a-5p, mmu-miR-183-5p, mmu-miR-186-5p, mmu-miR-1896,
mmu-miR-1906, mmu-miR-1928, mmu-miR-1930-5p, mmu-miR-1933-3p, mmu-miR-1934-5p, mmu-miR-1946a, mmu-miR-1946b, mmu-miR-1948-3p, mmu-miR-1950, mmu-miR-1955-5p, mmu-miR-195a-5p, mmu-miR-19b-3p, mmu-miR-202-5p, mmu-miR-218-5p, mmu-miR-221-3p, mmu-miR-222-3p, mmu-miR-223-3p, mmu-miR-224-5p, mmu-miR-24-3p, mmu-miR-26a-5p, mmu-miR-290a-5p, mmu-miR-292a-5p, mmu-miR-297a-5p, mmu-miR-297b-3p, mmu-miR-297b-5p,
mmu-miR-297c-5p, mmu-miR-298-5p, mmu-miR-301b-3p, mmu-miR-3059-5p, mmu-miR-3064-5p, mmu-miR-3065-5p, mmu-miR-3066-5p, mmu-miR-3082-5p, mmu-miR-3085-3p, mmu-miR-3087-3p, mmu-miR-3089-5p, mmu-miR-3090-3p, mmu-miR-3092-3p, mmu-miR-3097-3p, mmu-miR-30a-5p, mmu-miR-30c-5p, mmu-miR-3105-3p, mmu-miR-324-3p, mmu-miR-329-3p, mmu-miR-335-3p, mmu-miR-337-3p, mmu-miR-339-5p, mmu-miR-340-5p, mmu-miR-344d-3p, mmu-miR-344e-3p,
mmu-miR-344g-3p, mmu-miR-3470a, mmu-miR-3474, mmu-miR-34b-5p, mmu-miR-3572-3p, mmu-miR-362-3p, mmu-miR-362-5p, mmu-miR-363-5p, mmu-miR-370-3p, mmu-miR-374c-5p, mmu-miR-410-3p, mmu-miR-421-3p, mmu-miR-425-5p, mmu-miR-434-3p, mmu-miR-448-5p, mmu-miR-453, mmu-miR-463-3p, mmu-miR-466a-3p, mmu-miR-466a-5p, mmu-miR-466b-3p, mmu-miR-466c-3p, mmu-miR-466d-3p, mmu-miR-466d-5p, mmu-miR-466e-3p, mmu-miR-466e-5p,
mmu-miR-466f, mmu-miR-466f-3p, mmu-miR-466i-3p, mmu-miR-466i-5p, mmu-miR-466k, mmu-miR-466l-3p, mmu-miR-466l-5p, mmu-miR-466n-3p, mmu-miR-466p-3p, mmu-miR-466p-5p, mmu-miR-467f, mmu-miR-467g, mmu-miR-470-5p, mmu-miR-489-3p, mmu-miR-495-3p, mmu-miR-504-5p, mmu-miR-509-5p, mmu-miR-5101, mmu-miR-5107-5p, mmu-miR-511-3p, mmu-miR-5114, mmu-miR-5127, mmu-miR-5135, mmu-miR-539-5p, mmu-miR-544-5p,
mmu-miR-546, mmu-miR-547-3p, mmu-miR-568, mmu-miR-582-5p, mmu-miR-665-3p, mmu-miR-669b-5p, mmu-miR-669d-5p, mmu-miR-669f-3p, mmu-miR-669m-3p, mmu-miR-669n, mmu-miR-686, mmu-miR-690, mmu-miR-691, mmu-miR-694, mmu-miR-703, mmu-miR-706, mmu-miR-709, mmu-miR-717, mmu-miR-758-3p, mmu-miR-759, mmu-miR-7b-5p, mmu-miR-804, mmu-miR-875-3p, mmu-miR-875-5p, mmu-miR-876-5p,
mmu-miR-9-5p

microRNA set: cilium assembly (GO:0060271)
